Relations of Saccharomyces cerevisiae CWH43 in curated interaction databases, through Pathway Commons

CWH43 interacts with NAB2 (BioGRID) [PMID 19840948]; SSA1 (IntAct) [PMID 19536198].